Organism: Bos taurus
Source: Gene Ontology annotations
Aspect: molecular function
Evidence codes: IBA biological aspect of ancestor; IEA electronic annotation; ISS sequence or structural similarity

Genes annotated directly (1):
- NADSYN1 (NAD synthetase 1): enables, IEA; ISS; IBA

GO term: NAD+ synthase (glutamine-hydrolyzing) activity
Catalysis of the reaction: deamido-NAD+ + L-glutamine + ATP + H2O = L-glutamate + AMP + diphosphate + NAD+ + H+.
Identifier: GO:0003952
Synonyms: NAD synthase (glutamine-hydrolyzing) activity
Parent terms: is a carbon-nitrogen ligase activity, with glutamine as amido-N-donor
